PMC5652707-oncotarget-08-76305-s003.xlsx-Sheet1-ZNF521 ZNF521
Homo sapiens, Enrichr library Rummagene transcription factors

Study: PMC5652707
Set type: gene sets mined from supplementary tables of open-access papers
Resource: https://rummagene.com/

Genes (12):
AURKA ACTR1A CDK5RAP3 PHOX2B H2AX CCNA2 CDK2 USP47 EGR1 PKMYT1 CHEK1 CDK7
